Organism: Danio rerio
Source: Alliance of Genome Resources disease annotations
Evidence codes: IEA electronic annotation

Associated genes (1):
- b4galt7 (beta-1,4-galactosyltransferase 7): implicated via orthology, IEA based on B4GALT7 (Hsa)

Disease: Ehlers-Danlos syndrome spondylodysplastic type 1
An Ehlers-Danlos syndrome that is characterized by short stature, developmental anomalies of the forearm bones and elbow, and bowing of extremities, in addition to the classic stigmata of Ehlers-Danlos syndrome, including joint laxity, skin hyperextensibility, and poor wound healing and that has material basis in homozygous or compound heterozygous mutation in the B4GALT7 gene on chromosome 5q35.
Identifier: DOID:0080738
Synonyms: B4GALT7-related condition; defective biosynthesis of PDS; defective biosynthesis of proteodermatan sulfate; dermatan sulfate proteoglycan; EDSP1; EDSSLA
Parent terms: is a autosomal recessive disease; is a Ehlers-Danlos syndrome
